Organism: Caenorhabditis elegans
Source: WormEnrichr library InterPro Domains 2019
Set type: genes whose proteins contain a domain or belong to a family

Genes (12):
- ifa-1 (Intermediate filament protein A;Intermediate filament protein ifa-1)
- ifa-3 (Intermediate filament protein ifa-3)
- ifa-4 (Intermediate filament protein ifa-4)
- ifb-1 (Intermediate filament protein ifb-1)
- ifb-2 (Intermediate filament protein ifb-2)
- ifc-1 (Intermediate filament protein ifc-1)
- ifc-2 (IF rod domain-containing protein;Intermediate Filament, C;Intermediate filament protein ifc-2)
- ifd-1 (Intermediate filament protein ifd-1)
- ifd-2 (Intermediate filament protein ifd-2)
- ifp-1 (Intermediate filament protein ifp-1)
- lmn-1 (Lamin-1)
- mua-6 (Intermediate filament protein ifa-2)

Set: Intermediate filament, rod domain
